Golgi reassembly
Danio rerio, Gene Ontology annotations

The reformation of the Golgi following its breakdown and partitioning contributing to Golgi inheritance.

Identifier: GO:0090168
Synonyms: Golgi apparatus reassembly
Parent terms: is a Golgi organization; is a cellular component assembly; part of Golgi inheritance
Aspect: biological process
Evidence codes: IBA biological aspect of ancestor

Genes annotated directly (3):
- pdcd10a (programmed cell death 10a): involved in, IBA
- pdcd10b (programmed cell death 10b): involved in, IBA
- vcpip1 (valosin containing protein (p97)/p47 complex interacting protein 1): involved in, IBA
